neurofibromatosis 1
Caenorhabditis elegans, Alliance of Genome Resources disease annotations

A neurofibromatosis characterized by multiple cafe-au-lait macules, skin fold freckling, neurofibromas, optic gliomas, Lisch nodules or choroidal abnormalities in the eye, or a specific bone abnormality that has material basis in the NF1 gene on chromosome 17q11.2. Bone abnormalities include a distinctive osseous lesion such as sphenoid dysplasia, anterolateral bowing of the tibia, or pseudarthrosis of a long bone.

Identifier: DOID:0111253
Synonyms: molluscum fibrosum; neurofibromatoses type I; neurofibromatosis I; neurofibromatosis type 1; neurofibromatosis type I; NF1
Parent terms: is a neurofibromatosis
Evidence codes: IEA electronic annotation

Associated genes (1):
- gap-1 (C2 domain-containing protein;GTPase Activating Protein family;Ras GTPase-activating protein gap-1): implicated via orthology, IEA based on IRA1 (Sce), IRA2 (Sce)
